Gene list: PMC5731705-pone.0189664.s003.xlsx-DN Vs control-Gene
Species: Homo sapiens
Database: Enrichr library Rummagene signatures
Study: PMC5731705
Set type: gene sets mined from supplementary tables of open-access papers
Resource: https://rummagene.com/

Labelled down (595):
FOXP1, RUNX3, OSR2, GAS7, CKAP2, PODN, MARCKSL1, ZMIZ1, PCK2, TANC1, PHLDA1, PYCR1, GLMP, SERPINB7, HSPB7, RPS18, MFGE8, NRG1, DUSP4, LOXL4, ME1, GBA1, MEIS1, MLLT11, OLFM2,
CXCL6, RPS6KA2, IFITM1, DUSP10, SLC22A4, APOL3, TBX3, TPP1, DTNA, ID2, DNMBP, PTX3, CPNE7, ST6GALNAC6, RGCC, SEMA5A, MX1, MBOAT2, PSG7, BMP2, MCM5, GPAT2, ITGA6, IL4R, KIF14,
ZNF367, PTTG1, IFI30, ZC3H12A, MMP12, POLR2G, COMP, TBX18, ASAH1, AKR1B1, PKDCC, STAM, CEACAM1, BDNF, IGF2BP3, PTN, IL7R, PRDM1, GPR153, KCNK15, GPM6B, CDC42EP1, CXCL5, ACVRL1, CBS,
EPS8, AKR1C3, GPT2, IL1B, UCHL1, SLC17A5, POPDC3, AGRN, TANGO6, CEACAM6, ID1, VEGFC, QPCT, JOSD1, DUSP6, TOMM7, ARHGAP29, SORT1, HEPH, SIM2, EPDR1, SGMS2, NDUFA7, IK, P3H2,
IFIH1, HIC1, TIPARP, SEZ6L2, NAMPT, SHISAL1, SLC29A1, MOCOS, RDH10, CBX5, PDGFRB, CENPE, ARL6IP1, NCEH1, ARPC3, SPOCK1, FOXQ1, ELAPOR2, PCDH18, IFIT1B, GSDME, CXCL2, PLK2, PCOLCE2, MFAP5,
BHMT2, NTN1, CCL7, DYNLRB1, TMEM132A, C3, SLC7A8, NNMT, KNSTRN, PLK1, FADS3, NEU1, SAMD9L, TRIB3, PPL, ECM1, OXCT1, PCSK9, EFNB1, COL8A2, TWIST1, E2F1, SCARA3, CTDSPL, GDF10,
SLC1A4, RMI2, SNED1, CTSK, TRAPPC14, AMPD3, CRLF1, MCOLN1, GTSE1, IFI27L1, NUAK1, PDE4B, MCM3, MED13L, DPT, SMPD1, IGF2R, EPAS1, KLF2, IFIT2, IFI27, TRIB2, KCTD12, SAT1, SCUBE3,
HOXB5, KIF18A, KRTAP1-3, AKR1C2, FAM241A, EPB41L1, TNXB, KRTAP1-1, ID3, TWIST2, COL11A1, CDCA3, MEOX2, INSYN2B, CARHSP1, WBP2, MAFB, UHRF1, MATN2, MGST1, CPSF1, CDCA7L, ALDH3B1, PRKG2, PSG3,
GNPTAB, G0S2, HOXB4, SCD, NINJ1, ADH1B, SLFN13, TCIM, AURKA, COL7A1, AFF1, TNFAIP6, MEX3B, BDKRB1, WDR76, DPYD, NQO1, JCAD, MCUB, HOXB8, ATXN2, FZD4, SERTAD4, CNIH3, MCM6,
CCN2, GM2A, PLAC9, MAGED1, TIPE3, KCNQ5, RAC2, UNC119B, EFEMP1, H1-2, SERPINB2, BAALC, RIPOR3, ERRFI1, WNT5A, POU2F2, STC2, APOL4, KIF20A, TP53INP2, ADH1C, EMG1, ZNF503, KCNJ15, CD82,
IFITM3, PTPRN, ANKH, ACVR2A, AMPH, LRRN4CL, SMYD3, ELK4, ITGA3, DLGAP5, RHOQ, ADCY7, CPXM1, PLXNB3, SATB1, GAS1, NECTIN3, HNMT, GRIK2, ACKR3, DDR1, HMMR, FUCA1, SEMA4B, MCM2,
GSTM5, GABBR2, PCDH10, GLIS1, PXK, ALCAM, UQCR10, CENPF, WIPI1, TOM1, ENOX1, ITIH5, RPS29, MALL, STMN2, CUTA, MTX3, GNG2, MYL9, IER3, ABI3BP, NEK2, GLIS2, COL5A3, ADCY3,
H2BC13, WTAP, RPS26P11, CCNB2, VGLL3, HDAC9, MFAP4, NEXN, HSPB8, ARRDC4, ADAMTS5, SESN3, TYRO3, NPM3, FBXO32, DYRK1B, TTYH3, EDN1, KAZALD1, CHMP1B, RBM3, RPL22L1, FAM180A, MID1, PSG1,
ZFC3H1, NES, PHETA2, HOXB3, ATP6V0C, ABTB2, IFI27L2, HOXB7, SELENOM, AKR1C4, CXCL1, NEDD9, PDGFD, THBS4, RPL34, OAS1, FAT1, IGFBP2, AEBP1, LNX1, CYP26B1, PSG9, IGFBP5, CYB5R2, PTTG3P,
PTGER2, GBP1, CDC6, CYBA, LMCD1, CCDC9B, LPXN, ATP6V1A, CCN4, FN3KRP, CTSS, MAPK8IP3, PLOD2, OSTM1, ARL4C, NRIP3, MX2, IFIT1, CNTNAP1, GGH, ANGPT1, UNC5B, MEDAG, RGS3, ANTXR1,
CCNB1, ROR1, TGM2, UAP1L1, PSG8, HK2, RND3, PTGES, IFIT3, PTTG2, TNXA, APOL2, CBLB, CIRBP, SPON1, ASPM, STARD10, CCNG2, SYNPO2, NRP2, NECTIN1, GASK1B, MYLIP, PPP1R3C, PLEKHA2,
CKS2, TSPAN13, EMB, ITFG1, AKR1C1, GADD45B, MIF, APOL1, RIGI, CEACAM21, GPNMB, PSG6, CHI3L1, IFI44, ITGA2, PSG4, TEAD4, APBB1IP, OXTR, CPZ, ATP6V1E1, RSAD2, LAMB3, FKBP5, BOC,
F2RL2, RPS12, GALNT5, NCAM1, CLEC3B, WNT16, ADAMTSL1, GSTM1, LAPTM5, PDE1C, GNG5B, KREMEN1, IL1RN, COL15A1, VSTM4, KCNK2, PKIG, CTSA, CRYAB, KANK1, CORO2B, STX3, SLC16A6, UNG, SGCG,
TNFRSF21, CYP1B1, NOTCH3, SOD2, CMKLR2, TLE4, PLSCR4, CDCP1, UCK2, SLFN11, KCTD15, FAP, IER2, OLFML2A, PLA2G4C, HEXIM1, TTK, SPOCD1, SERPINF1, FBXO17, CCNYL1, FOS, RPS26, TMEM158, IL24,
HERC6, RHOB, TRIM55, ENC1, ETV5, ABLIM3, SERINC2, EGR1, NFIB, ATP6V0E1, KIT, HSPB1, ARMC9, SERPING1, HSPA2, RSPO3, CLU, CSPG4, SLC7A14, NABP1, CCL2, CUL4B, CSF3, NFIL3, DEPTOR,
UPP1, NFKBIA, HMOX1, PDGFRL, JADE1, COL14A1, CNGA3, ISLR, SPON2, GRN, TDO2, SKAP2, NDUFA3, SQSTM1, ABCA1, PLCG1, FMOD, SOX4, HS6ST1, NIPAL3, NPAS1, SALL1, CEACAM5, LY6K, SLC38A5,
KIF20B, LAYN, GBP2, ATOSA, SLIT3, EMP1, PON2, SPRY4, CEACAM7, FIBIN, GUCY1B1, ADH1A, DCTPP1, SYNE3, ACE, KRTAP1-5, STMN3, CCNYL3, LENG8, CXCL3, CRIM1, ADM2, KRTAP1-4, TNIP1, VIT,
PEAR1, ALDH1B1, TLE3, APOD, MDK, TPST1, DHCR24, PSPH, CPED1, TMEM176B, FST, CCDC8, MMP14, BST2, RPS21, MET, ACTG2, RBM24, MEGF6, TFPI2, LDB1, AQP1, CCNYL2, EGR2, KRT7,
CFD, PLXNC1, AFAP1, PDLIM2, CRISPLD2, FTL, DPP4, PRUNE2, PLXNA3, MKX, SFRP1, NRN1, GALNT15, GALNT6, OAS2, GBP3, MOK, GNG5, PRSS23, CIT
